Factor: SF3B2 (splicing factor 3b subunit 2)
Organism: Homo sapiens
Source: ChIP-Atlas target genes
Method: ChIP-seq peaks within 1 kb of the transcription start site, averaged over public experiments; at most 1,000 genes are listed

Genes ranked by mean peak score (1000):
SPATC1L, KCTD9, CDCA2, PCNX3, MAP3K11, SF1, KLHL26, TMEM80, DEAF1, RRM2B, AP2A1, TMEM141, SMDT1, KMT5C, VMAC, NDUFA11, CNOT3, KHSRP, P4HB, KPNB1, GTPBP1, FBRS, POMT2, GSTZ1, HNRNPL,
SP1, EVI5L, DCXR, TSEN34, MBOAT7, TBC1D10B, MYL11, RRAS, RPS6KA5, DGLUCY, EEF2KMT, OGDH, TMEM53, ARMH1, RAB5B, EMD, TOMM40, L3MBTL1, LIN52, ALDH6A1, KAT6B, FAM86B1, SARS2, MRPS12, GSK3B,
ZNFX1, HNRNPUL1, VPS35, LRCH4, FBXO24, SRCAP, PGP, LOC730183, SPAG7, RBM15, SEH1L, SLC25A45, TSACC, CCT3, CIC, ITSN1, CRYZL1, NRL, DCAF11, ZNF565, ZNF146, RBX1, ZBTB3, PRMT1, RALY,
LONP1, CATSPERD, GPSM3, SWSAP1, SKA2, PRR11, ATF7-NPFF, ATF7, RNF5, AGPAT1, TNRC6B, FBXL19, ALKBH5, ELL, LINS1, ASB7, OSBP, TMED1, PLK3, PIP4P1, IMMT, CC2D1B, HSPE1-MOB4, HSPE1, HSPD1,
RABEP2, ALDOA, TBCB, PRMT2, POLR2I, ZBTB37, RPS19, CCM2, DDX59, PABPN1, TARS3, LMNA, FLYWCH2, CYTH2, XPO1, WDR89, APEH, OPA3, EIF5A, TEF, UTP18, MBTD1, SRGAP2, MED11, RUMY1,
NARF, MAP3K3, ZDHHC5, SHBG, RUVBL2, GYS1, FXR2, PRRC2A, RUMY3, TEDC1, QRICH1, CTTN, CORO1C, HSPA1B, POLG, SIN3A, LTO1, SRGAP2B, RUMY4, PHF12, SLC35A5, ATG3, MTMR4, MTRFR, PACS2,
BRF1, MYH10, TMEM91, STAT3, FBXL12, CRELD2, B9D2, ALG12, ATP8B3, NMT1, DCAKD, IBA57, UBP1, TUBB4B, ALDH16A1, TP53TG3F, TP53TG3E, LOC102723655, MDC1, DIABLO, DNM2, DYNLT4, BTBD19, HNRNPA1, CBX5,
INTS7, DTL, NQO1, MIER1, G3BP1, DNAI4, HTT, OARD1, NFYA, MAPK7, B9D1, ZNF687, TPR, ODR4, PHF5A, ACO2, TAOK2, TMEM87B, SYNCRIP, HSPA8, CFAP410, SIVA1, GSK3A, TFE3, SPSB3,
JUP, BICDL1, U2AF2, TMEM138, SEPTIN2, HDLBP, CYB561A3, TP53TG3B, CARM1, WDR62, THAP8, FBXO5, FARP2, RAB4B, RPL7, RDH10, CNOT1, TARBP2, SYNGR4, MYH9, MAN1B1, ENSA, KNTC1, HDAC6, MRPS18B,
HDAC4, SPTLC2, SLC25A32, DCAF13, HNRNPC, XPNPEP3, ST13, UNC13D, PPP2CA, YIF1A, PPAT, PAICS, RCCD1, FIS1, ASMTL, SP2, PPP6R3, PIP4K2B, ICE1, TTLL5, RNF31, PSME2, ERG28, PARP2, WDFY2,
FBXO27, ABCB8, NUDT8, LRRC42, IFT25, KIFC1, CTPS1, MXD1, PRRC2B, YJU2, NTAQ1, EIF4A1, SLX1B, SLX1A, PRKCSH, ODAD3, BOLA2B, BOLA2, PABPC1, LENG1, IMPA2, GET3, MVK, PITRM1, CUTA,
UPF3A, SNRPA, PGAP2, NEURL4, ACTMAP, MLEC, PDE4DIP, HNRNPA2B1, CTCF, CBX3, SPATA2L, UBE2I, PPP2R1A, KDM4B, SREBF2, NAPA, PHF20, MTHFD1, ABHD2, ZNRD2, EEPD1, BRSK2, BOLA2-SMG1P6, DKKL1, CZIB,
PA2G4, LENG9, HSPA2, TSNAXIP1, RANBP10, KAT5, FAM168A, STX5, PPM1B, MOSPD3, TRIM59, STARD9, PHPT1, SLC27A1, PPP1R3F, PCF11, PDCD6, DNAJC9, ELP5, CTDNEP1, CELSR3, IPO13, HEXD, GGN, RABIF,
AGFG2, LPCAT3, SLC25A28, OCEL1, SRGAP2C, RUMY2, ZNF414, RPAIN, NUP88, DDX42, CCDC47, RAB11B, PHF1, GLRX5, MAZ, ACSS2, ZBTB2, LOC114841035, FKBP2, PHRF1, PC, PIN1, MLH1, EPM2AIP1, RUSC1,
COQ7, ATP5MC1, RPS29, PRICKLE3, STIP1, NPAT, ATM, AKTIP, ANAPC11, ALYREF, SERBP1, BANP, SEC16A, C9orf163, ARL6IP1, DCLRE1B, AP4B1, OSBPL2, HNRNPR, PCCB, RAB8A, KAT7, KDM4A, COX14, ANKRD54,
UPF2, UBFD1, MZF1, HNRNPA0, EARS2, CHMP4A, TDG, PHKG2, NFE2L1, PDCL3, MYCL, CS, CDK4, SHC1, CKS1B, MICOS13, HSD11B1L, GRK6, CEP192, SLC39A13, SLC25A19, HDGFL2, DOLPP1, DICER1, SETD5,
GDF5, CEP250, BAZ1B, PI4K2A, PCBD2, IKBKG, G6PD, AP3M2, CCDC9, ATP5F1B, RAB35, JAK2, ACYP1, STXBP3, TMEM256, WDR13, USP1, KCNC3, RHEBL1, SMG1, OGG1, AHCY, GARIN5A, EMC10, TMX2,
PPP2R5A, MED19, KDM8, KAT8, HSPA9, H2AZ2, GGA1, THRAP3, KMT2B, PIK3R3, CDC27, ZHX1-C8orf76, ZHX1, SSNA1, ANAPC2, RBM14-RBM4, RBM14, LRRC45, CENPX, CDV3, CACFD1, RPS11, TESK2, GOLGA5, ACTL6A,
PCGF1, ARRB2, FUT1, PPOX, CNPY2, ZNF140, ZNF574, VAMP1, LENG8, ZNF444, TTC9C, HNRNPUL2, PTBP1, TSGA10, TENT4A, SRD5A1, C2orf15, BCL10, ITFG2, SPTBN4, BLVRB, VAPA, DDX19B, AARS1, UFD1,
RMI1, HNRNPK, CDC45, NUCLEOLIN, CENPM, ASF1B, ZC2HC1C, TRIM37, SETX, PSMA5, SHPK, CTNS, ALDH3A2, SNRNP70, NDUFAF3, DALRD3, CEP97, PITPNM1, MTHFR, ESYT1, CLCN6, SIRT2, NFKBIB, GNPNAT1, MBD4,
IFT122, EMC9, TCF19, CCHCR1, TP53I3, TMEM87A, GANC, TOMM70, PPP1R3E, LNP1, TAX1BP3, EMC6, TBC1D17, EIF3D, AKT1S1, SLC12A9, SLC35E2A, TOM1L2, DRC3, ARID4A, PNN, MYPOP, MARK2, ANKHD1-EIF4EBP3, ANKHD1,
ZBTB11, TRAF4, LIAT1, SF3B2, FKBP3, EGR1, SF3A2, PLEKHJ1, CENPN, RNF139, HNRNPD, PAF1, MFN2, WDR81, ZNF558, TRAPPC6A, REEP6, PRR3, PCSK4, GNL1, BLOC1S3, MRPL54, CHD9, APBA3, TMBIM6,
E4F1, POLDIP3, SLC2A8, ZNF768, POLD1, FAM161B, COQ6, NDUFV3, MAP3K14, NUP62, IL4I1, ATF5, HGS, ARL16, FEM1A, KDM3A, DUS3L, PSMB8, PIK3R2, TCF25, BABAM1, ARMC5, TPCN1, POLR3E, DRC10,
RABGGTA, ESRP1, ZBTB5, TP53RK, EP300, ROGDI, DNM1L, CLTC, STAT2, PCNT, EIF1AD, C21orf58, BANF1, RPL26, PRDM10, HBP1, ILF3, TBCD, DESI2, MTIF3, UBE2S, PLEC, L2HGDH, DMAC2L, SRF,
CATSPERG, SH2D3C, QTGAL, TIAL1, RPL28, IKBIP, APAF1, TADA3, MPND, FNTB, CAMTA1, ARPC4-TTLL3, ARPC4, AFG3L2, UBALD2, POLR2H, RIN1, EXD1, CHP1, SDCCAG8, RBMXL1, LSR, KYAT3, CEP170, TARS1,
CYRIB, ARL17B, ARL17A, UNK, GET4, CDIPT, SMIM13, SERTAD3, KLC2, HYOU1, CANX, NGDN, TMEM170A, RAB40C, WDR74, NRDE2, FAM151B, IDI1, TPRN, ZNF749, UBTD1, MMS19, MSL2, CIPC, SF3B6,
PMM1, FAM228B, EIF1, B3GALNT2, C14orf119, ACIN1, CARS2, KDM4C, DIP2A, PKNOX1, CSE1L, EIF5, SLC25A11, RNF167, TDP1, PWWP2A, ATP5MC2, MATCAP1, ETF1, SERPINI1, PDIA4, PDCD10, NAGA, ALKBH7, THAP9,
SEC31A, TSTD2, NCBP1, CAP1, TMEM250, FNBP4, ABCD3, VPS37C, SLC25A25, NAIF1, ZNF48, RALGAPA1, BRD2, NDUFA6, SIRAL2, DNAAF3, OSGEP, NUCKS1, APEX1, ELOVL1, NFYC, FAM162A, MIX23, CHD8, ANAPC15,
TMEM219, TUFT1, SUFU, FAM86B2, CALR, ACTR1A, CYLD, TUFM, SH2B1, SETD3, CCNK, MAD2L1BP, GTPBP2, ZSWIM9, LIG1, BAIAP2L1, SRSF2, MFSD11, STT3B, SPAG4, TRIM45, RPLP0, PDXP, SARNP, ORMDL2,
WBP2, RABL3, GTF2E1, SAC3D1, GATAD2A, CLDND1, TEN1, ATXN2L, ACOX1, TAP1, PSMB9, PRKRA, PJVK, MOB3A, IZUMO4, XRCC6, TOP2A, SCAND1, DESI1, HMGCR, GUK1, P3H1, KIF22, ZBED4, TINF2,
PRKCI, ELAC2, SNX17, PMVK, PKD1, EIF2B4, TMED5, SNRPD2, QPCTL, MAF1, CLIC4, CCDC18, NDEL1, LGALS1, PRKDC, MCM4, FOSL1, CNNM2, CLSTN1, TLN1, SDR39U1, PSRC1, CREB3, CD82, ANTKMT,
CACYBP, SELENOS, PPP6R1, GTSE1, NUDCD1, DMAC2, NDRG1, MUS81, WEE1, PAPOLA, UNC45A, TRAPPC4, RPS25, TEPSIN, RPL23A, NDUFAF8, SRRM2, EIF4B, CAPNS1, OIP5, NUSAP1, MEA1, KLHDC3, COQ10B, CENPBD1P,
TSSC4, RPS27A, MIB2, DDX17, CLHC1, ARL2BP, SEC11A, PPP5D1P, EIF2B2, DELE1, CYP20A1, COX5A, CALM3, ATF4, ZDHHC16, SLC50A1, EXOSC1, UNC79, CNOT4, BTBD7, ACY1, SFR1, RBM42, CDON, VCP,
PRSS22, ZC3H10, TYSND1, CSNK1A1, KIF1C, INCA1, PIGW, MYO19, ADI1, ZDHHC12, NAA38, CYB5D1, COX18, ZNF699, TMEM65, OTUD5, INPP5A, CDK16, RNH1, PBRM1, GNL3, ZFP1, LYRM1, DCUN1D3, PEX39,
SMG9, ING1, SESN1, GLTPD2, CEP57L1, ZCWPW1, MEPCE, IFT52, HERC4, CACTIN, HACL2, GOLIM4, TMEM127, SUCO, MAP3K9, CIAO1, ZFC3H1, THAP2, CNIH4, ZNF333, NOLC1, LARP1, KANSL1, SLC35B1, DLD,
RAB1B, CYCS, TTC31, OSER1, CSDE1, CCDC142, PSPH, PRADC1, PMF1-BGLAP, PMF1, LAPTM4A, DHX9, CCT7, CCT6A, TIMM44, ELP6, NCOA2, FZR1, TEAD2, MLF2, BLTP2, RBM23, MCM7, DNAJC28, CIZ1,
BRMS1L, AP4M1, TIA1, MTA2, SPINT2, CDK12, ZNF473, VRK3, RIC8A, BET1L, ZNF143, RAD51, PIAS4, NPM1, ADSS2, VDAC3, GOLGB1, UQCRC2, KLHL12, DHRS13, DDX39B, HSP90B1, ANKRD12, CASP8AP2, ZNF34,
NAA80, HYAL3, ESR2, ARHGAP19, USP37, TAF15, IFNAR1, CNOT9, ALDH4A1, TRIM23, TRAPPC13, SHLD3, MAP4, HACL1, BTD, BCAS3, RHOF, UBR7, SH2D3A, RNF40, OXSR1, GON7, CFAP119, ADGRG1, TMEM97,
MRPL45, HSP90AA1, HINT2, CCDC61, ABL1, TMEM50B, NASP, GNB2, CEP85, CDK5RAP3, SMG5, SLC16A13, CASC3, CAND1, ASPH, PAQR4, HINFP, ACTR5, ZNF511, TUBGCP2, EVI5, C10orf143, TECPR1, RELA, C2orf42,
RCL1, GATAD2B, SCYL2, PTCD3, POLR1A, PCK2, DEPDC4, BLOC1S2, BAG6, ZC3H14, ALAD, AJM1, TTF2, TMEM106A, UBE2C, TBC1D25, HSPBP1, UVSSA, TMEM40, BACC1, POC5, FZD5, FGD4, C16orf46, VPS26A
